# myocardial infarction

Organism: Rattus norvegicus
Source: Rat Genome Database disease ontology annotations
Evidence codes: HEP high-throughput expression pattern; IDA direct assay; IEP expression pattern; IMP mutant phenotype; ISO sequence orthology

A coronary artery disease characterized by myocardial cell death (myocardial necrosis) due to prolonged ischaemia.

Genes annotated directly (413):
- Abcc6: ISO from ClinVar PMID:10811882
- Ace (angiotensin I converting enzyme): IMP PMID:21975128; ISO from CTD PMID:1328889; ISO from GAD PMID:15118671 | susceptibility, ISO PMID:7555560 | treatment, IEP PMID:15671045; IEP PMID:23959549
- Ace2: IEP PMID:15671045 | treatment, IDA PMID:23959549
- Acta2: ISO from CTD PMID:24358288
- Acvr2a: ISO PMID:32427381
- Acvr2b: ISO PMID:32427381
- Adamts1: IEP PMID:15625312
- Add1: ISO PMID:17082469
- Adipoq: disease progression, IEP PMID:21326342
- Adipor1: ISO PMID:16415076
- Adipor2: ISO PMID:16415076
- Adora1: ISO from CTD PMID:12160945
- Adora3: ISO from CTD PMID:12160945
- Adra2b: ISO PMID:12535806
- Adrb1: IMP PMID:17143192; ISO from GAD PMID:15118671
- Adrb2: IEP PMID:12400771 | susceptibility, ISO PMID:15520258
- Ager: IEP PMID:19910580 | susceptibility, ISO PMID:16728681
- Agt: IDA PMID:21167013; ISO PMID:11393670; ISO from GAD PMID:15118671; 1 more | susceptibility, ISO PMID:17299437
- Agtr1a: IEP PMID:9652322; ISO from GAD PMID:15118671 | susceptibility, ISO PMID:16061119
- Ahsg: ISO PMID:19029462
- Aimp1: IEP PMID:14732363
- Ak1: treatment, IEP PMID:22229508
- Akt1: IDA PMID:20352476; ISO PMID:20467748
- Aldh2 (aldehyde dehydrogenase 2 family member): ISO PMID:12452318
- Alox5ap: ISO PMID:14770184; ISO from GAD PMID:15118671
- Ang: ISO PMID:18462761
- Angpt1: IEP PMID:15364619
- Angpt2: IEP PMID:16714360
- Anxa5: IEP PMID:16501019; ISO PMID:8814351 | susceptibility, ISO PMID:12200370
- Apex1: susceptibility, ISO PMID:18712175
- Apoa1: ISO from GAD PMID:15118671; ISO PMID:20176799; ISO from ClinVar PMID:25741868 | treatment, IEP PMID:31734577
- Apoa4: ISO from GAD PMID:15118671 | susceptibility, ISO PMID:7958503
- Apob: ISO from GAD PMID:15118671
- Apoc3: ISO from GAD PMID:15118671; ISO from ClinVar PMID:25741868
- Apoe: ISO PMID:10090925; ISO from CTD PMID:10587578; ISO from GAD PMID:15118671 | susceptibility, ISO PMID:17217375
- Apoh: IDA PMID:12826288; ISO PMID:15322656
- Atg7 (autophagy related 7): IEP PMID:24427319
- Atm: ISO from CTD PMID:24358288; ISO PMID:24358288
- Atp1a1: ISO from CTD PMID:29702141
- Atp5f1d: IEP PMID:29300489 | treatment, IEP PMID:23809007
- Atp5po: treatment, ISO PMID:24692845
- Avpr1a (arginine vasopressin receptor 1A): IMP PMID:16423716
- Bak1: ISO from CTD PMID:29122578
- Bax: ISO from CTD PMID:20079142
- Bcl2: ISO from CTD PMID:19027736
- Bcl2l1 (Bcl2-like 1): IMP PMID:17467744; ISO from CTD PMID:20079142
- Bdkrb1: IEP PMID:12489796
- Bdkrb2: IEP PMID:12489796
- Becn1: ISO from CTD PMID:20079142 | treatment, IEP PMID:20079142
- Birc5: IEP PMID:15081314
- Bnip3: IEP PMID:24427319
- Brap: ISO from CTD PMID:19198608
- Brinp3: susceptibility, ISO PMID:18430236
- C1qtnf6: IEP PMID:25962701
- C3: IEP PMID:16996480 | treatment, IEP PMID:31734577
- C7: IEP PMID:15724448
- C8a: IEP PMID:7515561
- C8b: IEP PMID:7515561
- Cacybp: IEP PMID:16440310
- Camk2d: treatment, IEP PMID:26067684
- Casp1: ameliorates, IEP PMID:33389498 | severity, ISO PMID:17303764
- Casp3 (caspase 3): ISO from CTD PMID:25450231 | ameliorates, IEP PMID:28622474 | treatment, IEP PMID:27904666
- Casr: IEP PMID:22527939
- Cat: IEP PMID:14575298; ISO from CTD PMID:21600015
- Cav3: IEP PMID:12566108; IEP PMID:29438664
- Ccl2: IEP PMID:18459941; ISO PMID:16116069 | treatment, IDA PMID:18753699
- Ccl5: IEP PMID:18954648
- Ccn1: ISO PMID:15117851
- Ccn2: IEP PMID:18167060 | treatment, IEP PMID:29849775
- Ccna2: IEP PMID:23634243
- Ccr2: ISO PMID:12719858; ISO PMID:12853162
- Ccr3: IDA PMID:18954648
- Cct7: ISO from ClinVar PMID:24213632
- Cd14: ISO PMID:10195920; ISO PMID:14587643
- Cd36: severity, IMP PMID:22128087
- Cd40lg: ISO PMID:17635572
- Cd59b: IEP PMID:7515561
- Cdkn1b: ISO PMID:22492676 | treatment, IMP PMID:22492676
- Cfl1: treatment, IDA PMID:24292258
- Cftr: ISO PMID:23221371
- Chi3l1: ISO PMID:18480670
- Ciita: susceptibility, ISO PMID:15821736
- Ckb: ISO from CTD PMID:12359538
- Ckm: ISO from CTD PMID:12359538
- Clu: treatment, ISO PMID:20854280
- Col1a1 (collagen type I alpha 1 chain): treatment, IEP PMID:25636075
- Col3a1 (collagen type III alpha 1 chain): treatment, IEP PMID:25636075
- Col4a1 (collagen type IV alpha 1 chain): susceptibility, ISO PMID:18077766
- Col6a2: ISO PMID:29399125
- Col6a3: ISO PMID:30226566
- Creb1: ISO from CTD PMID:19027736
- Crem (cAMP responsive element modulator): ISO from CTD PMID:19027736
- Crp: IEP PMID:21046814; ISO PMID:22446866; ISO PMID:9761079
- Cs: ISO PMID:34416105 | severity, IDA PMID:1877670
- Csf2: IMP PMID:21326109
- Csf3 (colony stimulating factor 3): treatment, ISO PMID:15639484
- Csnk2a1: IEP PMID:15090263
- Csnk2b: IEP PMID:15090263
- Ctla4: ISO PMID:17652883
- Ctsb: IEP PMID:19958779
- Cxcl12: IEP PMID:11820456; IMP PMID:19187644
- Cyba (cytochrome b-245 alpha chain): IEP PMID:11243862; IEP PMID:18762777
- Cybb: IEP PMID:11243862
- Cyp11b2: IMP PMID:18689429
- Cyp1b1: ameliorates, IMP PMID:33389498
- Cyp2j4: susceptibility, ISO PMID:17126841
- Cyp2r1: ISO PMID:29804528
- Dab2: IEP PMID:21762377; IMP PMID:20666606
- Dab2ip: ISO from CTD PMID:20622881 | onset, ISO PMID:20622881
- Dag1: treatment, IDA PMID:12034665
- Dcn: IEP PMID:16311904
- Ddit3: ISO from CTD PMID:25450231
- Dgkz: ISO from CTD PMID:17071729
- Dvl1: IEP PMID:15256074
- Dyrk1a: treatment, IEP PMID:26067684
- Ece1: ISO PMID:9607404
- Edn1: IEP PMID:10573185 | severity, ISO PMID:17893002
- Edn2: IEP PMID:10573185
- Ednra: IDA PMID:12524016
- Ednrb: IDA PMID:12524016
- Egln1: IEP PMID:16765982
- Egln3: IEP PMID:16765982
- Epas1: IEP PMID:15247145; IEP PMID:18484163
- Ephb1 (Eph receptor B1): ameliorates, IEP PMID:28622474
- Ephx2: ISO PMID:19716829
- Epo: ISO from CTD PMID:19337937 | treatment, ISO PMID:21415704
- Epor: IEP PMID:21415704
- Erbb2 (erb-b2 receptor tyrosine kinase 2): treatment, IEP PMID:26892146
- Erbb4: treatment, IEP PMID:26892146
- Esr1: ISO from OMIM; ISO from CTD PMID:14600184; ISO from GAD PMID:15118671; 1 more
- F12: susceptibility, ISO PMID:16411408
- F13a1: ISO from OMIM; ISO from ClinVar PMID:11057856; ISO PMID:12480694; 1 more
- F2: ISO from CTD PMID:10027711 | susceptibility, ISO PMID:12480694
- F3: treatment, IEP PMID:21229253
- F5: ISO from CTD PMID:9531249 | susceptibility, ISO PMID:15131548
- F7: ISO from CTD; ISO from OMIM; ISO from ClinVar PMID:10862079; 2 more | susceptibility, ISO PMID:9420338
- Fabp3: ISO PMID:8326460
- Fga: treatment, IEP PMID:31734577
- Fgb: ISO from GAD PMID:15118671; ISO PMID:9437197
- Fgf1: treatment, ISO PMID:24200746
- Fgfr1: ISO PMID:17439742
- Fgfr2: ameliorates, ISO PMID:19358330
- Fgg: treatment, IEP PMID:31734577
- Fis1: IEP PMID:24427319
- Flt1 (Fms related receptor tyrosine kinase 1): IEP PMID:16714360
- Flt3lg: treatment, ISO PMID:24184252
- Fn1: IEP PMID:19695229
- Fos: IEP PMID:27601012
- Fto: ISO PMID:20031593; ISO PMID:26772723; ISO PMID:29997116 | treatment, ISO PMID:29997116
- Fzd2: IEP PMID:9142123
- G6pd: treatment, IEP PMID:20462747
- Gata4: ISO from CTD PMID:20200331 | treatment, IMP PMID:23948075
- Gatm: ISO PMID:31972362
- Gch1: treatment, IDA PMID:32782412; IEP PMID:26192027
- Gclc: ISO from CTD PMID:12598062; ISO PMID:12598062; ISO from ClinVar PMID:25741868 | susceptibility, ISO from OMIM
- Gclm: ISO from ClinVar; ISO from CTD PMID:12081989 | susceptibility, ISO from OMIM
- Ggt1: ISO from CTD PMID:19419996
- Gh1: treatment, ISO PMID:12500159
- Ghrh (growth hormone releasing hormone): treatment, IDA PMID:24373935
- Gja1: IEP PMID:22969867; IMP PMID:22841862 | treatment, IEP PMID:29428663
- Gja4: ISO PMID:15982495
- Gja5: treatment, IEP PMID:29428663
- Gp1ba: ISO PMID:15269835
- Gp6: ISO PMID:12417295 | onset, ISO PMID:11571236 | sexual dimorphism, ISO PMID:11571236 | susceptibility, ISO PMID:11571236 | treatment, ISO PMID:22814400
- Gpt: treatment, IEP PMID:32026788
- Gpx1: susceptibility, ISO PMID:14573732
- Grin2b: ISO from ClinVar PMID:25741868
- Gsk3b: ISO from CTD PMID:16716347 | treatment, IMP PMID:16565311
- Gsn: ISO PMID:9142022 | ameliorates, IEP PMID:28622474
- Gsr: treatment, IEP PMID:25119867
- Gstk1: HEP PMID:33762941
- Gucy1a1: ISO from ClinVar PMID:24213632
- H19: ameliorates, IMP PMID:33389498
- Hadh: IEP PMID:11481570
- Hamp: IEP PMID:19615879
- Hfe: susceptibility, ISO PMID:10491370
- Hgf: ISO PMID:12419930 | treatment, ISO PMID:16570015
- Hif1a: IEP PMID:15247145; IEP PMID:18484163 | ameliorates, IEP PMID:28622474 | treatment, ISO PMID:15999059
- Hmgb1 (high mobility group box 1): ISO from CTD PMID:21113057 | treatment, IDA PMID:23188125
- Hmox1: IDA PMID:20925964; IEP PMID:12392996
- Hp: ISO from CTD PMID:16597321; ISO PMID:2613263 | susceptibility, ISO PMID:3990081
- Hsd11b1: ISO PMID:28522730 | ameliorates, ISO PMID:26465199
- Hsd11b2: IEP PMID:17587755; ISO from CTD PMID:17587755
- Hspa5: ISO from CTD PMID:25450231
- Hspd1: IEP PMID:17202668
- Icam1: ISO from CTD PMID:10070497 | treatment, IEP PMID:23139358
- Igf1: IEP PMID:19295919 | severity, ISO PMID:16635594
- Igf1r: IEP PMID:8682060
- Il10: ISO from CTD PMID:15883752 | susceptibility, ISO PMID:15466015
- Il17a (interleukin 17A): IEP PMID:23096364
- Il18: ameliorates, IEP PMID:33389498
- Il18bp: ISO PMID:19805173
- Il1b: IDA PMID:23143013; IEP PMID:23237935; ISO from CTD PMID:11743230 | ameliorates, IEP PMID:33389498
- Il1rn: ISO from CTD PMID:18474815
- Il4r: IEP PMID:10807530
- Il6: ISO from CTD PMID:15883752 | treatment, IEP PMID:31734577
- Il6r: IEP PMID:12123772
- Inhba: IEP PMID:14993131; ISO PMID:32427381
- Inhbb: ISO PMID:32427381
- Isl1 (ISL LIM homeobox 1): ISO PMID:22727192 | ameliorates, ISO PMID:29482621
- Itga2: ISO PMID:10194421 | susceptibility, ISO PMID:16697311
- Itga3: IEP PMID:19041328
- Itgam: treatment, ISO PMID:29933226
- Itgb1: treatment, IMP PMID:28367125
- Itgb3: IEP PMID:12600920; ISO from ClinVar PMID:14629479; ISO PMID:20846430; 1 more | susceptibility, ISO PMID:10531147
- Itih4: ISO PMID:10486281
- Jak2 (Janus kinase 2): susceptibility, IMP PMID:22749532
- Kcnj2: treatment, IDA PMID:23647964
- Kcnk2: IEP PMID:21683547
- Kcnn4: susceptibility, ISO PMID:19644414
- Kdm5b: ameliorates, ISO PMID:36481938
- Kdm6a (lysine demethylase 6A): IEP PMID:30887465
- Kdr: ISO PMID:16698275 | treatment, IDA PMID:25936512
- Kif6: ISO PMID:18222354; ISO from CTD PMID:21943003 | treatment, ISO PMID:20403483
- Klf13: ISO from CTD PMID:29122578
- Klk1: ISO from CTD PMID:12411458
- Klk1c12: ISO PMID:17022964
- Lamp2: IEP PMID:24427319
- Lcat: IDA PMID:16640830
- Lcn2: ameliorates, ISO PMID:27800610
- Ldha (lactate dehydrogenase A): ISO from CTD PMID:3279722
- Ldlr: ISO from ClinVar PMID:10570905; ISO from GAD PMID:15118671
- Lefty1: ameliorates, ISO PMID:33409963
- Lgals2: ISO from ClinVar; ISO from CTD PMID:15129282 | susceptibility, ISO from OMIM; ISO PMID:15129282
- Lgals3: ISO from CTD PMID:29769800
- Lipg: susceptibility, ISO PMID:17526978
- Lox: ISO PMID:14553832
- Lpl: susceptibility, ISO PMID:18823627
- Lrp1: susceptibility, ISO PMID:12402342
- Lrp8: ISO from CTD; ISO from ClinVar PMID:25741868 | onset, ISO PMID:17847002 | susceptibility, ISO from OMIM
- Lrpap1: susceptibility, ISO PMID:12394648
- Lta: ISO from ClinVar; ISO from CTD PMID:12426569; ISO PMID:12426569 | severity, ISO PMID:23398946 | susceptibility, ISO from OMIM
- Map1lc3a: treatment, IEP PMID:20079142
- Map3k5: treatment, IMP PMID:22635076
- Map3k7: IEP PMID:16183734 | treatment, IEP PMID:27121011
- Mapk1: IDA PMID:15653762
- Mapk14 (mitogen activated protein kinase 14): ameliorates, ISO PMID:33409963
- Mapk8: ameliorates, IEP PMID:28622474
- Mdh2: IDA PMID:9753871
- Mdk: IEP PMID:9568069
- Mef2a: ISO PMID:15811259
- Mef2c: treatment, IMP PMID:23948075
- Meox2: IEP PMID:24155330
- Mesp1: treatment, ISO PMID:32550911
- Mff: ISO from CTD PMID:23867156 | treatment, ISO PMID:23867156
- Mfn2: treatment, IEP PMID:20886221
- Mgp (matrix Gla protein): susceptibility, ISO PMID:11073842
- Mia3: ISO from CTD PMID:19198609
- Miat: ISO from CTD PMID:17066261 | susceptibility, ISO from OMIM
- Mif: IEP PMID:12704210; ISO PMID:11589847
- Mip: ISO from ClinVar PMID:25741868
- Mir125b2: ISO from CTD PMID:29122578
- Mir143: IEP PMID:29728596; ISO PMID:28887629
- Mir145: ISO from CTD PMID:29956747 | ameliorates, IMP PMID:32890431 | treatment, ISO PMID:30146700
- Mir155: treatment, ISO PMID:31207208
- Mir196a2: ISO PMID:32092393; ISO PMID:38013659 | onset, ISO PMID:32799231
- Mir208a (microRNA 208a): IEP PMID:26861724 | treatment, ISO PMID:26688617
- Mir223: IEP PMID:29608885
- Mir25: ISO PMID:28887629
- Mir30a: treatment, IDA PMID:29849775
- Mir30c1: ISO from CTD PMID:34217758
- Mir30e: IEP PMID:25950484
- Mir320a: treatment, ISO PMID:19380620
- Mir423: ISO from CTD PMID:24253456; ISO PMID:38013659
- Mir499a: ISO PMID:32092393
- Mir761: ISO from CTD PMID:23867156
- Mlxipl: susceptibility, ISO PMID:24448738
- Mmp1: IDA PMID:11179039; IEP PMID:8531210; ISO PMID:15009768; 1 more | susceptibility, ISO PMID:16210545
- Mmp13: IDA PMID:15782494
- Mmp14: IEP PMID:10773235; ISO PMID:16461815
- Mmp2 (matrix metallopeptidase 2): IDA PMID:11179039; IEP PMID:10773235; ISO from CTD PMID:16310260
- Mmp3: ISO PMID:15467919
- Mmp7: ISO PMID:16769909
- Mmp9: IDA PMID:16845718; IEP PMID:8531210; ISO PMID:14729404; 3 more | susceptibility, ISO PMID:17893005
- Mstn: ISO PMID:32427381
- mt-Nd2: ISO PMID:15262184
- Mthfr (methylenetetrahydrofolate reductase): ISO PMID:10090925 | susceptibility, ISO PMID:19272686
- Mtor: IDA PMID:20352476 | treatment, IDA PMID:23773982
- Mx1: ISO PMID:29399125
- Myh6: IEP PMID:15090263
- Myh7: IEP PMID:15090263; ISO from CTD PMID:11743230
- Ncam1: IEP PMID:23462508; ISO PMID:19853610
- Ndufb5: treatment, ISO PMID:24692845
- Nfe2l2: ISO PMID:24915518 | treatment, IDA PMID:23290949
- Nfkbia: treatment, IEP PMID:19616538
- Ngf: ISO PMID:20360245 | treatment, ISO PMID:20360245
- Nlk: IEP PMID:26861724
- Nlrp3: ameliorates, IEP PMID:33389498
- Nono: ameliorates, ISO PMID:35247074
- Nos2: IEP PMID:11399901; IEP PMID:15221344; ISO from CTD PMID:10090345 | treatment, IEP PMID:26192027
- Nos3: IDA PMID:22012955; IEP PMID:28980197; ISO from CTD PMID:10510054; 3 more | susceptibility, ISO PMID:10531147 | treatment, ISO PMID:29311930
- Npm1: ISO PMID:21444791
- Nppa: IEP PMID:16087130; ISO from CTD PMID:11743230; ISO PMID:12514664
- Nppb: IEP PMID:17256064; IMP PMID:19858735; ISO PMID:17639095
- Npr1: susceptibility, ISO PMID:14646971
- Nr1h3: susceptibility, ISO PMID:21903943
- Nr3c2: ISO from CTD PMID:16413583
- Nrg1: treatment, IEP PMID:26892146; ISO PMID:24200746; ISO PMID:27993643
- Nrip1: ISO from CTD PMID:22503866
- Olr1: ISO from ClinVar; ISO from CTD PMID:12646194 | susceptibility, ISO from OMIM; ISO PMID:12646194
- Opa1: treatment, IEP PMID:20886221
- Oprd1 (opioid receptor, delta 1): IDA PMID:12798419; IMP PMID:15076225
- Oprk1: IMP PMID:15076225
- P2ry12: ISO from CTD PMID:19334620
- Pappa: ISO from CTD PMID:11586954 | susceptibility, ISO PMID:17700210
- Parp1: ISO PMID:21282286
- Pcsk2: ISO PMID:20036365
- Pde3a: ISO from CTD PMID:19027736
- Pde5a: IMP PMID:17339532
- Pdgfd: IEP PMID:21767547; ISO from CTD PMID:41871475
- Pebp1: IEP PMID:17089028
- Pecam1: ISO PMID:15488875 | onset, ISO PMID:11795274
- Pgf: IMP PMID:21329947; ISO PMID:20649603; ISO PMID:22114497
- Phactr1: IEP PMID:26098115; ISO from CTD PMID:19198609; ISO PMID:33460763 | severity, ISO PMID:26086777 | susceptibility, ISO PMID:19198609; ISO PMID:25738804; ISO PMID:25838425
- Phlda3: ISO from CTD PMID:34351043
- Pik3cg: ISO PMID:20056919
- Pla2g7: ISO PMID:19644070
- Plat: ISO from CTD PMID:10171637; ISO PMID:11848437 | treatment, ISO PMID:7994806
- Plau: IEP PMID:20952728; ISO PMID:17653104; ISO from CTD PMID:1908371; 1 more
- Plaur: IEP PMID:20952728; ISO PMID:12393744
- Plcb1: IEP PMID:9521338
- Plcb3: IEP PMID:9521338
- Pln: ISO from CTD PMID:16026515 | treatment, IDA PMID:23781262; IEP PMID:26067684
- Pon1: ISO PMID:10610741; ISO PMID:10978258
- Postn (periostin): IEP PMID:24212842
- Ppara: ISO PMID:18549840
- Ppargc1a: IEP PMID:22503866; ISO PMID:22087236; ISO from CTD PMID:22503866
- Prkce: ISO from CTD PMID:16782078; ISO PMID:28887629
- Prkd1: treatment, IEP PMID:26064267
- Proc: ISO PMID:10936861
- Psma6: ISO from CTD PMID:16845397 | susceptibility, ISO from OMIM
- Ptgis: ISO PMID:12040339; ISO PMID:19040046; ISO PMID:19327107 | susceptibility, ISO PMID:19046748
- Ptgs2: ISO PMID:15138244
- Ptn: IEP PMID:17925408
- Rad50: treatment, IDA PMID:15623426
- Ranbp1: IEP PMID:25341891
- Rbp4: ISO PMID:25142320
- Reg1a: IEP PMID:15778284
- Ren: ISO from CTD PMID:1668233 | susceptibility, ISO PMID:1759997
- Retn: ISO PMID:18997620
- Rora: ISO PMID:29399125
- Rps6kb1: IEP PMID:16540832
- Ryr1: IDA PMID:12824280
- S100b: IEP PMID:19910580; ISO from CTD PMID:9788975
- Sdc1: IEP PMID:9237025
- Sdc4 (syndecan 4): ISO PMID:11372670
- Sell: ISO from CTD PMID:10070497
- Selp: IEP PMID:21567088; ISO PMID:12165563; ISO PMID:21162967 | susceptibility, ISO PMID:17391113
- Serpine1: IMP PMID:16053971 | susceptibility, ISO PMID:12477941
- Sfrp2: IEP PMID:19109969; ISO PMID:19079247
- Sh2b3 (SH2B adaptor protein 3): ISO from CTD PMID:19198610
- Shh: treatment, IMP PMID:20052412
- Sirt1: IEP PMID:20089851
- Sirt3: treatment, IEP PMID:24471974
- Slc27a1: IEP PMID:17034771
- Slc27a6: IEP PMID:17034771
- Slpi: treatment, IEP PMID:23361363
- Smad2: ameliorates, ISO PMID:33409963 | treatment, IEP PMID:11087260
- Smad3: ameliorates, ISO PMID:33409963
- Smad4: treatment, IEP PMID:11087260
- Socs1: IEP PMID:16377761
- Sod1: ISO PMID:11864929; ISO from CTD PMID:21600015 | treatment, ISO PMID:22006090
- Sod2: IDA PMID:14575298; IEP PMID:9250167; ISO from CTD PMID:12160945
- Sod3: ISO PMID:14592844
- Sparc: IEP PMID:12826287
- Spp1 (secreted phosphoprotein 1): ISO PMID:12939547; ISO PMID:14500723
- Srsf1: treatment, IDA PMID:26067684
- Tbx3: IEP PMID:19341743
- Tbx5: treatment, IMP PMID:23948075
- Tek: IEP PMID:16714360
- Tfpi: ISO PMID:14656922; ISO PMID:15630488 | treatment, IEP PMID:21229253
- Tgfb1 (transforming growth factor, beta 1): IEP PMID:27121011; ISO from GAD PMID:15118671; ISO from CTD PMID:16310260 | susceptibility, ISO PMID:16543493
- Tgfb2: IEP PMID:14575314
- Tgfbr1: IEP PMID:10198196
- Tgfbr2: IEP PMID:10198196
- Thbd (thrombomodulin): ISO from CTD PMID:10627464
- Thbs1: IEP PMID:16179730
- Timp2: ISO from CTD PMID:24358288
- Tlr4: ISO PMID:15864121; ISO PMID:18549840
- Tm6sf2: ISO from CTD PMID:24633158
- Tnc: IEP PMID:11454990
- Tnf: IEP PMID:11399901; IEP PMID:21362018; ISO from CTD PMID:15883752
- Tnfrsf11b: ISO PMID:15926884
- Tnfrsf12a: ISO from CTD PMID:20082609
- Tnfrsf14: IEP PMID:18353719
- Tnfrsf1a: IDA PMID:15117889; IEP PMID:21362018; IMP PMID:20651834
- Tnfrsf1b: IEP PMID:21362018
- Tnfsf11: ISO PMID:18298349
- Tnfsf4: ISO from CTD; ISO PMID:15750594 | susceptibility, ISO from OMIM
- Tnni3: ISO from CTD PMID:12359538
- Tnnt2: ISO PMID:15226628
- Tp53: ISO from CTD PMID:24358288
- Trem1: ameliorates, IMP PMID:25840803; ISO PMID:25840803 | disease progression, ISO PMID:25840803
- Trpv1: IMP PMID:27671317
- Trpv1<em1Sage>: IMP PMID:27671317
- Ttn: IEP PMID:12221049
- Txn1: ISO PMID:14677813
- Txnrd1: IEP PMID:18515646
- Ubd: IEP PMID:29438664; IMP PMID:29438664
- Ubd<em1>: IMP PMID:29438664
- Uts2: IEP PMID:15549273
- Uts2r: IEP PMID:15549273
- Vcan: IEP PMID:16311904
- Vdac1: ISO from CTD PMID:25488258
- Vdac2: treatment, IDA PMID:20601275
- Vegfa: IEP PMID:11399901; ISO PMID:10652191 | treatment, IDA PMID:25936512
- Vegfb: ISO PMID:17975666
- Vwf (von Willebrand factor): IEP PMID:19435557
- Wdr12: ISO from CTD PMID:19198609
- Wrn: ISO PMID:9021029
- Xrcc3: susceptibility, ISO PMID:18712175
- Ybx1: IEP PMID:16002047
- Zeb2: IEP PMID:24155330

Shown not to apply (20):
- Phactr1 : no association, ISO PMID:33460763
- Lrp8 : no association, ISO PMID:18592168
- Anxa5 : no association, ISO PMID:16025836
- Lta : no association, ISO PMID:15175864
- F5 : no association, ISO PMID:10590188
- Hfe : no association, ISO PMID:12850485
- Alox5ap : no association, ISO PMID:19046748
- Apoc3 : no association, ISO PMID:10428310
- Agtr1a : no association, ISO PMID:9857918
- Apoa1 : no association, ISO PMID:10428310
- Add1 : no association, ISO PMID:16420563
- Ciita : no association, ISO PMID:17183695
- Gp6 : no association, ISO PMID:20723028
- Itgb3 : no association, ISO PMID:9716140
- Th (tyrosine hydroxylase): no association, ISO PMID:16139102
- Cd14 : no association, ISO PMID:17436151
- Kif6 : no association, ISO PMID:19371834; ISO PMID:20927332; ISO PMID:26997531
- Itga2 : no association, ISO PMID:15227729
- Pecam1 : no association, ISO PMID:15265022
- Apoa4 : no association, ISO PMID:10428310

Further genes annotated to more specific terms (43):
Ifng Dram1 Plcg1 Rit2 Dsc2 Sqstm1 Pf4 Atp2a2 Arhgap17 Tbx1 Mir146a Gata5 Ppbp Mir17 Pten Il33 Jup Lrp6 Cad Mir126a Ctnnb1 Cacng4 Sdha Serping1 Il1rl1
Zeb1 Gata6 Abcb1a Casp7 Gpx3 Ikbkg Ifngr2 Ahcy Actb Cdh5 mt-Co2 Rhoa Idh2 Atp5mc2 Il4 Mir21 Creld1 Sdhb

Identifier: DOID:5844
Synonyms: Cardiovascular Stroke; cardiovascular strokes; heart attack; Heart Attacks; LRP8-RELATED CONDITION; Myocardial Infarct
Parent terms: is a coronary artery disease; is a Myocardial Ischemia
Child terms with annotated genes: anterolateral myocardial infarction (2); ST Elevation Myocardial Infarction (5); Coronary Artery Disease, Autosomal Dominant 2 (2); No-Reflow Phenomenon (3); Cardiogenic Shock (8); Coronary Artery Disease, Autosomal Dominant 1 (1); acute myocardial infarction (52); myocardial stunning (4)
